# histone acetyltransferase binding

Organism: Canis lupus familiaris
Source: Gene Ontology annotations
Aspect: molecular function
Evidence codes: IBA biological aspect of ancestor; IEA electronic annotation

Binding to an histone acetyltransferase.

Genes annotated directly (2):
- KANSL1 (KAT8 regulatory NSL complex subunit 1): enables, IBA; IEA
- KANSL1L (KAT8 regulatory NSL complex subunit 1 like): enables, IBA; IEA

Genes annotated directly: enables, IEA (15):
- PCNA (proliferating cell nuclear antigen)
- EGR1 (early growth response 1)
- MEF2A (myocyte enhancer factor 2A)
- MYOCD (myocardin)
- EID1 (EP300 interacting inhibitor of differentiation 1)
- FOXP3 (forkhead box P3)
- GLI3 (GLI family zinc finger 3)
- TRIP4 (thyroid hormone receptor interactor 4)
- TAF7 (TATA-box binding protein associated factor 7)
- TRIM68 (tripartite motif containing 68)
- ZBTB7A (zinc finger and BTB domain containing 7A)
- CITED2 (Cbp/p300 interacting transactivator with Glu/Asp rich carboxy-terminal domain 2)
- CEBPB (CCAAT enhancer binding protein beta)
- MTF1 (metal regulatory transcription factor 1)
- NR4A3 (nuclear receptor subfamily 4 group A member 3)

Identifier: GO:0035035
Synonyms: histone acetylase binding
Parent terms: is a enzyme binding
